# Hopx

Organism: Mus musculus
Source: miEAA, miRTarBase mature

microRNAs (6):
mmu-miR-124-5p, mmu-miR-1298-5p, mmu-miR-344d-3p, mmu-miR-344e-3p, mmu-miR-410-3p, mmu-miR-664-3p
